# norepinephrine uptake

Organism: Gallus gallus
Source: Gene Ontology annotations
Aspect: biological process
Evidence codes: IEA electronic annotation

The directed movement of norepinephrine into a cell, typically presynaptic neurons or glial cells. Norepinephrine (3,4-dihydroxyphenyl-2-aminoethanol) is a hormone secreted by the adrenal medulla and a neurotransmitter in the sympathetic peripheral nervous system and in some tracts of the CNS. It is also the biosynthetic precursor of epinephrine.

Genes annotated directly (3):
- SLC22A3 (solute carrier family 22 member 3): involved in, IEA
- SLC29A4 (solute carrier family 29 member 4): involved in, IEA
- SLC6A2 (solute carrier family 6 member 2): involved in, IEA

Identifier: GO:0051620
Synonyms: levarterenol reuptake; levarterenol uptake; noradrenaline reuptake; noradrenaline uptake; norepinephrine import; norepinephrine reuptake
Parent terms: is a catecholamine uptake
